Organism: Homo sapiens
Source: miEAA, GO Annotations indirect mature

microRNAs (44):
hsa-miR-2115-3p, hsa-miR-410-3p, hsa-miR-6833-3p, hsa-miR-6809-3p, hsa-miR-124-3p, hsa-miR-6739-5p, hsa-miR-6740-3p, hsa-miR-942-5p, hsa-miR-5007-3p, hsa-miR-6873-3p, hsa-miR-6733-5p, hsa-miR-3650, hsa-miR-4778-5p, hsa-miR-450a-1-3p, hsa-miR-6873-5p, hsa-miR-4768-5p, hsa-miR-3153, hsa-miR-3191-5p, hsa-miR-6867-5p, hsa-miR-4257, hsa-miR-4455, hsa-miR-8485, hsa-miR-6853-3p, hsa-miR-412-3p, hsa-miR-1206,
hsa-miR-124-5p, hsa-miR-6845-3p, hsa-miR-6728-3p, hsa-miR-3664-5p, hsa-miR-214-3p, hsa-miR-7110-3p, hsa-miR-574-5p, hsa-miR-4743-3p, hsa-miR-6754-3p, hsa-miR-361-5p, hsa-miR-129-5p, hsa-miR-3120-3p, hsa-miR-335-5p, hsa-miR-6885-3p, hsa-miR-125a-3p, hsa-miR-4668-5p, hsa-miR-6837-3p, hsa-miR-6847-5p, hsa-miR-6817-3p

microRNA set: disruption by host of symbiont membrane (GO:0052337)
